hyperphosphatasia with impaired intellectual development syndrome
Xenopus tropicalis, Alliance of Genome Resources disease annotations

An autosomal recessive intellectual developmental disorder characterized by hyperphosphatasia and intellectual disability. Distinctive facial features including hypertelorism, long palpebral fissures, a nose with a broad bridge and a rounded tip, downturned corners of the mouth, and a thin upper lip are also often observed.

Identifier: DOID:0070431
Synonyms: HPMRS; hyperphosphatasia-intellectual disability syndrome; hyperphosphatasia with intellectual disability syndrome; hyperphosphatasia with mental retardation; hyperphosphatasia with mental retardation syndrome; Mabry disease
Parent terms: is a autosomal recessive intellectual developmental disorder; is a phosphorus metabolism disease; is a Multiple Abnormalities
Child terms with annotated genes: hyperphosphatasia with impaired intellectual development syndrome 5 (1); hyperphosphatasia with impaired intellectual development syndrome 1 (1); hyperphosphatasia with impaired intellectual development syndrome 2 (1); hyperphosphatasia with impaired intellectual development syndrome 3 (1); hyperphosphatasia with impaired intellectual development syndrome 4 (1); hyperphosphatasia with impaired intellectual development syndrome 6 (1)
Evidence codes: IEA electronic annotation

Associated genes (1):
- pgap3 (post-GPI attachment to proteins 3): implicated via orthology, IEA based on PGAP3 (Hsa)

Further genes annotated to more specific terms (5):
pigw, pigy, pigv, pigo, pgap2
